Relations of Homo sapiens MZF1 in curated interaction databases, through Pathway Commons

MZF1 interacts with APEX1 (BioGRID) [PMID 28986522]; C1QBP (BioGRID) [PMID 33961781]; CBL (IntAct/BioGRID) [PMID 25814554]; CDK4 (IntAct/BioGRID) [PMID 22094256]; CDK6 (IntAct/BioGRID) [PMID 22094256]; DHRS2 (BioGRID) [PMID 33961781]; FBXO11 (BioGRID) [PMID 33961781]; FHL3 (HPRD) [PMID 15453830]; HNRNPH1 (BioGRID) [PMID 26760575]; LBR (BioGRID) [PMID 33961781]; LDOC1 (BIND/HPRD) [PMID 15670815]; LGALS1 (IntAct/BioGRID) [PMID 30021884]; LTBP4 (BioGRID) [PMID 33961781]; MRPS24 (BioGRID) [PMID 33961781]; MTSS1 (BioGRID) [PMID 32929338]; NUDT12 (BioGRID) [PMID 33961781]; RNASEH1 (BioGRID) [PMID 33961781]; SCAND1 (BioGRID/HPRD) [PMID 10777584, 33961781]; STUB1 (BioGRID) [PMID 32929338]; TWNK (BioGRID) [PMID 33961781]; UBE2O (BioGRID) [PMID 33961781]; USP9X (BioGRID) [PMID 33961781]; ZKSCAN1 (BioGRID) [PMID 33961781]; ZMYM4 (BioGRID) [PMID 33961781]; ZNF174 (BioGRID) [PMID 18472161].
MZF1 interacts with ZNF202 (BioGRID) [PMID 18472161]; ZNF213 (BioGRID) [PMID 33961781]; ZNF24 (BioGRID) [PMID 18472161, 33961781]; ZNF444 (BioGRID) [PMID 33961781]; ZSCAN1 (IntAct/BioGRID) [PMID 26186194, 28514442, 33961781].